Gene list: Eye-retinal bipolar neuron
Species: Homo sapiens
Database: Harmonizome dataset Tabula Sapiens Gene-Cell Associations
Description: retinal bipolar neuron from eye associated with CL_0000748 (Tabula Sapiens)
Set type: cell type
Association: gene-cell type associations by differential expression of gene across cell types
Measurement: gene expression by RNA-seq

Genes (100):
GRM6, GABRG2, STMN4, LRTM1, RGS8, ATCAY, MYT1L, TCEAL6, KCNG4, GRIK1, LRTM2, CACNG3, GABRA1, VSX1, NEUROD4, ONECUT3, FEZF2, VSTM2B, TRIM67, AANAT, GNG3, GNG13, GABRR1, BARHL2, CALB1,
BSPH1, SLC32A1, SCRT2, ZIC2, CAMKV, PLEKHD1, ELAVL3, SYNPR, SLC7A14, TTC9B, RD3L, NAT16, NEUROG1, SNTG1, NRSN1, ATP1A3, SCN2A, GRIA2, GABRR3, CELF4, GABBR2, GPR179, SYT1, ACTL6B, SIX3,
SYT4, GRIA4, SCRT1, VAT1L, CACNG2, TRPM1, CAMK2B, JPH4, GNAO1, CACNG7, SLC4A10, FRRS1L, MDGA2, SYP, CA10, KCNJ6, FSTL5, PCDH11X, LHX4, DIRAS2, VSX2, STXBP5L, UNC13C, SPTBN4, SNCB,
KIF5A, CCDC136, HMX1, TMEM196, PPM1E, DRD1, SLC8A3, GNB3, SNAP25, CCDC177, BTBD8, DSCAM, RAB3A, CPNE6, CELF3, VSTM2A, TAGLN3, PCBP3, UNC80, GPR85, ELMOD1, TMEM145, SRRM4, CNTNAP2, CABP2
